TIGD5 (tigger transposable element derived 5)
Homo sapiens, ChEA3 tissue library, prostate

Content: genes co-expressed with the factor in samples of this tissue

Co-expressed genes (300):
PUF60 HSF1 EXOSC4 SCRIB SLC52A2 BOP1 ZNF787 SLX9 RECQL4 FBXL6 CYC1 HGH1 ADCK5 DUS3L RPUSD1 ZNF282 PPP1R16A POLRMT GTPBP3 TBL3 OPLAH MAF1 SLC33A2 COMTD1 TSEN54
LRRC14 TIMM44 ADRM1 ABHD16B ZC3H3 SHARPIN ZNF579 POLD1 ARHGAP39 TYSND1 RPL8 PIN1 DDX54 UBE2S TMEM250 PPAN NR2F6 ZMYND19 SSNA1 CTU2 LRWD1 TONSL SIVA1 POP7 ZNF668
SIRT6 MBD3 TRAF2 TIMM29 TSSC4 TEDC1 SAC3D1 CENPB CD320 NUBP2 RBM42 EEF1D ARMC6 C8orf82 NFKBIL1 IRAK1 PAQR4 CDCA4 SNRPB CDC34 NCLN THAP11 GFUS ABHD8 NELFB
TRMT61A CCDC137 SLC27A4 MAP1S GPAA1 DYNC2I2 HSPBP1 TRIM65 THOP1 PTGES2 DOHH RALY GRWD1 ZNF628 GADD45GIP1 ZNHIT2 LRFN4 CLPP TMUB1 TMEM161A PAXX DDX39A ADISSP NDOR1 TSEN34
TSSK6 NOSIP RNF40 TELO2 MAP2K2 MRM1 DDX49 CTB-50L17.10 NPW ALYREF DNLZ ZNF48 SAMD1 GPANK1 TSR3 RRP1 MRPL4 CH507-9B2.5 GPS1 CPSF1 KATNB1 PPP1R26 MRPL11 MRPS34 ZNF837
RUVBL2 DHX37 RANGAP1 MCM5 VARS2 NOC4L RAB35 RPS6KA4 DCAF15 THEM6 GPRIN1 YDJC PRKAR1B PKMYT1 COMMD5 CHTF18 WDR5 PDF WDR46 CSNK1G2 PSMA7 YIF1A NDUFAF8 LMNB2 PKN1
ZNF768 ACTR5 PGP FBXW5 REXO4 FANCA SSBP4 ANAPC11 PYCR3 FARSA JMJD4 NELFE TP53I13 WDR18 CARM1 UHRF1 ZNF598 TOMM40 TRIM28 LSM7 IER5L PTBP1 BABAM1 DDA1 AIP
URM1 CARD19 MRPL38 NT5C SAPCD2 MVB12A PSMD3 MRPL28 ZFTRAF1 GTF2F1 IRF2BP1 SLC2A4RG RPL18A CDT1 MRPL2 PHB1 ZFYVE19 RRP9 NTHL1 MAP2K7 PKN3 EIF3G SKIC2 BRAT1 HACL2
ENDOG SCAND1 TUFM MICOS13 TEDC2 OGFR PRMT1 ZNF696 PRPF6 PMPCA DHX30 NDUFS8 UBAC1 MIF E4F1 MVK NSUN5 SLC25A1 U2AF2 WDR4 NDUFB7 MRPL21 EFTUD2 MAPK12 DNMT1
MRPS26 THAP7 HAGHL GTF3C5 SCAF1 TACO1 PIAS4 ZNF777 YJU2 TMED1 NME1 MAD1L1 LSM4 ATG4D ACD CDC37 PLEKHJ1 DUS1L NAPRT PSMG3 XAB2 PPP1R14B ECI1 CCDC85B RGS19
GIPC1 RAE1 DNAAF5 GET4 C21orf58 FPGS KLF16 HGS PTGER1 SPINDOC MTG2 RAVER1 DDX56 FBXL15 CACTIN UBL4A COLGALT1 MRPS12 SIRT7 STK11 MCRIP2 GJD3 BTBD6 FASTKD4 FKBP8
E2F1 MRPL12 SNX8 KIFC1 RPUSD2 NAIF1 CCT7 ZNF784 B3GAT3 POLR2E PGAM5 ESS2 DAPK3 RITA1 PFAS IKBKG RNASEH2C THOC3 NME2 GRK6 NAA10 MACROD1 HAUS7 RNF126 ZNF581
